ribitol beta-1,4-xylosyltransferase activity
Sus scrofa, Gene Ontology annotations

Catalysis of the reaction: UDP-D-xylose + D-ribitol 5-phosphate-R = UDP + beta1,4-xylosyl-D-ribitol 5-phosphate-R.

Identifier: GO:0120053
Parent terms: is a UDP-xylosyltransferase activity
Aspect: molecular function
Evidence codes: IBA biological aspect of ancestor; IEA electronic annotation

Genes annotated directly (1):
- RXYLT1 (ribitol xylosyltransferase 1): enables, IEA; IBA
